# PMC4372331-pone.0119383.s005.xlsx-HER2-uploaded Variation ERBB2

Organism: Homo sapiens
Source: Enrichr library Rummagene kinases
Set type: gene sets mined from supplementary tables of open-access papers
Resource: https://rummagene.com/

Genes (9):
BCAR1 CPAP DIS3L EPS8 GABRE SP4 TMEM131L TTC7A ZCWPW1

Study: PMC4372331
